receptor internalization (GO:0031623)
Drosophila melanogaster, FlyEnrichr library GO Biological Process GeneRIF

Set type: genes linked to the term through PubMed papers that mention both

Genes (21):
Ack, awd, Catsup, dock, dome, dos, dpp, drk, Egfr, Graf, hop, N, Osi21, ptc, Rab5, Rac1, scrib, Sos, tkv, trpl, wdp
